urea transmembrane transporter activity
Schizosaccharomyces pombe, Gene Ontology annotations

Enables the transfer of urea from one side of a membrane to the other. Urea is the water soluble compound H2N-CO-NH2.

Identifier: GO:0015204
Parent terms: is a transmembrane transporter activity
Aspect: molecular function
Evidence codes: IBA biological aspect of ancestor; IEA electronic annotation

Genes annotated directly (3):
- SPOM_SPAC869.03C (urea transporter): enables, IEA; IBA
- SPOM_SPBPB8B6.02C (urea transporter): enables, IEA; IBA
- SPOM_SPBC23G7.13C (urea transporter): enables, IEA; IBA
